Organism: Mus musculus (genes given as human orthologs)
Source: Harmonizome dataset Allen Brain Atlas Adult Mouse Brain Tissue Gene Expression Profiles
Set type: tissue
Association: gene-tissue associations by differential expression of gene across tissues
Measurement: gene expression by in situ hybridization

High expression (476):
TSACC, UTP6, CAVIN1, TAPT1, ATP4B, CHMP1A, NCCRP1, KLHL12, HAL, HEBP2, BBS7, RPL35A, MYO1A, SLURP1, APOA4, NAALADL1, COL14A1, MALL, GPHA2, TIGD4, ITPR3, CD151, PFN2, KHK, ZNF559-ZNF177,
MRPS21, EIF4B, EIF5B, BTBD6, SLAIN1, SMO, CMTM2, KARS1, CMAS, ASTE1, DMRTA1, ASIC5, PARP16, ZNF511, KIFC1, MRPL30, METTL14, NOD1, TMEM62, ARHGEF11, FAM199X, KASH5, TRIM33, CAST, PRELID3B,
WDFY4, NIPAL1, CSNK2B, AXIN1, RTN3, ENGASE, CABYR, AHNAK2, PRRG1, UBQLN1, TRMT1L, SMCO1, GEM, CPLX1, ING1, CDC34, CEACAM19, DOK4, LSM3, DIPK1A, RFK, SIGMAR1, MRPS22, MS4A6A, LIMK2,
WDR5B, EXOSC1, OR13G1, G6PC2, SMPX, FZD8, RGS19, AEN, GNG3, LRSAM1, TRMT10A, KRT13, SLC27A4, PAFAH1B1, PFDN2, SLC15A5, SIAH3, DCN, DCUN1D4, MARF1, WDR1, MVK, SNX8, ALMS1, TAS2R60,
TACR2, GMPR, SNRPN, RNF208, SELENOO, CABP2, SAMD3, SGCB, GHSR, MOB3C, CPNE1, PBRM1, TMEM242, PAIP2B, SYT3, MTF1, GTF3C5, GPR157, MIEN1, UBE2V1, LIMS1, HMGXB3, SLC9A8, MT-ND3, URB2,
ECSIT, LIPE, ISG15, RBMS1, VSIG10L, BLMH, VTA1, DRC3, COPS5, AANAT, PCYOX1L, SPATA9, STOX1, GALNT12, ZNF2, LCOR, HNRNPR, DMAP1, MRPL12, NAA15, UFC1, PPHLN1, ZNHIT1, ANAPC2, GPX2,
SCAPER, WDFY3, SOWAHD, VAC14, SPTY2D1, PRRX2, THOP1, SLC11A2, CDK2AP1, MAFG, RAB13, PTCD2, CLTA, GHRH, DDIT4, NSUN5, ADAM9, NTF4, WNT10B, EDN3, DDX60, PILRB, BCAS3, ARHGAP35, TAS2R1,
SYNRG, RTN2, KCNC4, PAK2, DIO1, CHPF2, OR4K1, EI24, KGD4, GNE, PIK3CG, UTS2B, IRGM, NCOA7, CDCP2, ZNF519, SPRTN, ZZZ3, TNNI3K, PPP2R2B, SNURF, HILPDA, HEMK2, LYSMD1, CISD2,
KRT28, DDB2, TIRAP, LATS1, SLC19A2, TNS1, MSH2, TM2D1, KCNJ14, EHMT2, MOAP1, MSGN1, BCKDK, GSDMD, KCNS3, BCL6B, MFAP1, AKR1C3, DNAJC21, CLCN6, PAM16, ATIC, ATP5PO, NINJ1, CORO1C,
PIGK, CTSB, WDR76, TMEM234, MAPRE1, BICDL1, TGIF2LX, SLC9A7, SLC4A8, MRPL20, ADGRE1, GSTZ1, NFE2L2, NDUFB10, ATP6V1A, TMPRSS5, TAS1R3, RNF181, STMN3, SMG9, RBCK1, BSG, ZNF654, TYW2, CDKN2D,
LPIN1, PTGES3, SVIP, SUCLG1, CXCL16, ITGA1, GLRA4, GABARAP, CNIH1, TMEM184B, MOSPD1, DNAJC1, GPR183, GBGT1, CMC2, RALA, SIT1, HLA-A, OR4C3, RARS1, MYB, NOL3, DNAJC25, COL13A1, TTC9C,
RPL14, USP5, CYP2U1, CUEDC2, EFCAB11, TRIP4, NR2C2AP, TNNT2, CEP170B, GPR137, C8orf74, ACBD3, VDAC3, GFI1B, ZNF618, DOCK8, SLBP, ZMPSTE24, DCAF15, PACRG, BANK1, ACTR1A, TMA16, OR13A1, NAA10,
PRAM1, KLHL24, CCDC85B, ANKS1A, METTL6, LSS, ZFP37, FAM169A, ACLY, SLC44A3, SERINC4, SART3, GOLT1B, CCDC102A, LDLR, ATG14, IDH3G, MRPL39, NDUFAF7, PEX14, MECOM, REEP4, BRD8, CYP7A1, SAT2,
CIDEC, INTS1, WNT2B, GSTM4, TCP11L1, SNIP1, SSR2, NEK3, BABAM2, DNAAF5, CLN8, NDUFV3, FAM90A1, RTKN2, PSPN, OAZ2, RGS6, TRIM72, TAGLN2, FFAR4, WWP1, VWA2, FAM111A, DET1, LRRIQ3,
NDUFV2, CCS, MBNL3, DUS1L, MINAR1, PEX6, MFSD8, CYP2R1, CHCHD2, MC4R, HSPB1, RRP12, TOMM20, NCKIPSD, PIGZ, AGPS, SLC60A2, PRELID3A, PCYT1B, TMEM79, ARL6IP6, NFX1, GTF3A, SMAD6, SLC9D1,
SYNCRIP, SGCA, MYBL2, SLC30A9, SOX21, HABP4, RNF157, SLC5A7, TRDN, E2F6, ANXA2, DUSP28, DLX1, HPD, NSDHL, HSD17B7, TAT, CMTM4, ZFP1, SLC25A12, CSK, STAMBPL1, ANGPTL6, STPG3, PJVK,
LAMTOR4, SMG8, CCR6, TSC22D4, PNPO, NSG1, H2AZ1, RHOV, MYL6, COQ5, LSM4, CHRM2, MYC, FANCE, NDUFB4, ALG2, SLC25A5, TWNK, THEM4, MRPL33, GMFB, HIKESHI, NDUFV1, EXOG, GSDME,
UBE2N, BID, SMURF1, UFSP2, SLC2A6, PMP22, ASPNAT, MIMS1, MTRES1, ATP5MJ, BCL7B, SLC1A7, MRPL19, SBNO2, RAB2B, ZNF358, UTF1, PCYOX1, MRE11, GUCY1A2, AGAP1, TBX15, MCC, B4GALNT3, MRGPRD,
STYXL1, APLP1, SIRT5, MCRS1, RPAP1, NPEPL1, SRMS, ASPHD2, SRPRB, FASTK, KAT5, EIF3A, EP400, KIF26B, FASTKD1, EDA2R, OAS1, HSPB2, PRXL2B, ETHE1, EVPL, MARCHF2, KLC2, SYT15, WDTC1,
HOXD9

Low expression (456):
CCNYL1, RNASE13, PDX1, EPOR, DPEP2, SLC23A1, PTK2, EIF4EBP1, TGS1, KCNK15, SCP2D1, IFITM3, TRPV4, MMP14, GPR132, FBXO4, OTUD6A, CLEC4M, CATSPERD, SVBP, C1QC, LRWD1, SNAI3, ZDHHC23, TMEM236,
CYYR1, UQCC6, SYT6, SYNE2, EPB41L2, CHRNA9, PDE5A, STXBP4, SNX15, LACC1, POLR2D, ACOX1, ANO1, RASD2, ZC3H10, WDR38, PNPLA1, CCNT1, INTS14, FCSK, FOXH1, PUM1, UGT2A1, TWIST2, OR4D6,
CCL25, BHLHE40, CCL5, LTBP1, FAM20A, KRT15, MERTK, C9orf152, TSPAN15, OXGR1, UGT1A4, KIF4A, UGT2A2, VOPP1, HACL2, UCMA, LEFTY2, S100A8, NAA35, IFT38, PRRG3, TEX38, CNOT3, SH3KBP1, BCAR3,
PTHLH, INPP1, RSBN1, RLN1, KLK10, USP2, PCDHA7, C1QA, CDC6, ZNF648, RAD51C, RAB5C, HEPHL1, ANG, CSTF3, WNT2, KIF16B, TAFA2, IL31RA, CPXM2, JPH2, PLA2G3, CCND2, ZSCAN5B, LOXL2,
EDNRA, EHD2, SLC6A20, KCNF1, RTL6, TTC8, ECRG4, AIRIM, KAT2A, CCN1, CES4A, MRGPRX4, TYROBP, TMEM245, TTC13, KLF4, YPEL1, SMC4, RAD9B, BTBD7, DEUP1, EPS8L2, CFI, RPL11, TUBGCP5,
ENOPH1, BICDL2, KIAA0825, NEMP2, LAMC2, API5, ZNF664, MPV17L2, ANAPC16, UGT2B17, KCNK10, FAM47A, CD37, FGF3, SLC13A5, ZNF280B, MPPED2, ZP1, GRK3, HNRNPH3, ARMC10, NXPH3, SERGEF, TTYH1, EGFR,
GSTK1, ADAM29, RAB33A, RETREG2, SMARCC2, PRRC1, C7, NEIL3, CDKL3, LOC102288414, SDK2, SAA2-SAA4, MYT1L, TNRC6B, PNISR, WLS, WFIKKN2, ILK, DUSP23, DKK1, RPP25L, H2BC18, EEF1G, PLK5, PTPN2,
SPG21, DSG1, LARGE2, ZNF717, SYTL4, NHLH2, ANGPTL4, SSPN, PRDM9, SPTBN1, BCL9, APOLD1, NFIX, TAB2, ITGA11, TCEANC, PTAR1, TRIL, SAP130, C1orf185, SEMA4C, RSPH14, ADNP2, CYP7B1, MAD2L2,
NOB1, DPY19L3, POLR2K, SHANK2, CTDSP2, TPRKB, PLAGL1, CTSF, DNTT, TRAM1, FSHR, CYP11A1, ZNF496, TINAGL1, MACROH2A1, CIRSR, APH1B, RFLNB, PDK1, GPR3, LIX1, PIP5K1A, SEC61A1, LRIT1, PPP1R3D,
NR2F1, CLK4, KRI1, SUCLG2, SEPTIN12, BMP2, MYO1B, KCNJ9, CRX, ALAS2, SLC22A1, CTSG, CNEP1R1, PPP2R2C, SRSF6, LSM11, PPP3CB, LRATD2, CXCR1, SLC28A1, RELL1, CD44, PPFIBP1, YTHDF3, KYNU,
SIX5, SCNN1A, CALHM5, CDK5R1, COL18A1, MAP3K21, PISD, NTF3, PKNOX2, TTC23L, NUP107, LURAP1, FAM107A, ZDHHC14, EFNA2, AGBL5, ASRGL1, SUPT5H, MED17, C7orf25, FAM234B, VTN, FRMPD2, UQCC4, QRFPR,
MYADML2, ABRAXAS1, MMP25, TMEM68, BRD9, LDAF1, OR9A2, PRND, DYNLRB2, COCH, EIF2AK2, PSD2, PCK1, AMMECR1L, CSF2RA, ST6GALNAC3, RPE65, TJP2, SELPLG, ARG2, CCBE1, TAFA3, CGA, CUL1, DOCK4,
DNM1, CABIN1, WNK2, SNAI1, ARHGEF7, HOATZ, CD300A, C1orf54, UBP1, SLC1A2, HIF3A, SPATA2, NOP2, MMP12, NUCKS1, DNAJC4, SLC17A9, RMDN2, SMC3, VGLL2, CPSF7, ZNF43, OR5AR1, CASQ2, FGFBP1,
ZDHHC7, NCOR1, ACVR2A, SMAD2, DGKZ, SAMD7, PABPC4L, ESAM, MRPS17, LUC7L3, SLC11A1, RHOBTB2, KIF11, NYX, CLDN8, HMG20A, PTBP1, SMOX, TNRC6C, SYNGAP1, CYP2C9, PLK2, PDLIM5, CLP1, PSAP,
SUSD6, IGFBP4, ABL1, RFC5, PTPRA, RGR, CXCL12, MRPL1, OR56A3, CUL2, SAXO5, MIS12, QSOX2, SAMD11, ITGB2, P3H3, NCF2, PSMG3, PARP8, TMEM256, ZC3H11A, PKDREJ, CILK1, GRB7, FYN,
LSR, SLC46A2, GPX8, EDNRB, OR11L1, GPR146, UTP11, AKT2, FLI1, SDHC, ZBTB11, ZFP36L1, PCDHGA8, ITGB8, SLC6A1, C16orf46, TMEM212, APIP, WHR1, RB1, PLTP, MTARC2, VPS52, PCED1B, SLMAP,
LAMC1, CYP21A2, CXCL14, DIS3L2, GABRD, BDH2, RGS20, DDAH1, NEURL3, RPGR, OR2T1, RRAGD, SETDB1, ZNF569, CLNK, OVCA2, IGFALS, XCL1, LIMS2, SNX33, ARFGAP2, TSPYL1, SNX9, LRRTM1, COBLL1,
CYSRT1, KRT24, PCMTD2, GPR20, LRRD1, IFITM5, OR10W1, FBXO25, PTGER3, SPHK2, RDH10, RUNX2, CNOT9, UNC79, C1orf52, B4GALT4, IRF5, ZNF12, MANSC4, PTPN7, CACFD1, GABBR1, ECHDC1, THRAP3, ZC3H4,
PTPN4, MBIP, EFS, TBC1D20, JADE2, EMP1

Gene set: intermediate stratum of r7Lim
